positive regulation of semaphorin-plexin signaling pathway
Sus scrofa, Gene Ontology annotations

Any process that activates or increases the frequency, rate or extent of semaphorin-plexin signaling pathway.

Identifier: GO:2001262
Synonyms: positive regulation of semaphorin-plexin signalling pathway
Parent terms: is a positive regulation of signal transduction; is a regulation of semaphorin-plexin signaling pathway
Regulates: positively regulates semaphorin-plexin signaling pathway
Aspect: biological process
Evidence codes: IEA electronic annotation

Genes annotated directly (1):
- HAND2 (heart and neural crest derivatives expressed 2): involved in, IEA
